Organism: Rattus norvegicus
Source: Rat Genome Database disease ontology annotations
Evidence codes: ISO sequence orthology

Genes annotated directly (1):
- Atl3 (atlastin GTPase 3): ISO from OMIM; ISO from ClinVar PMID:17576681

Disease: hereditary sensory neuropathy type 1F
A hereditary sensory and autonomic neuropathy type 1 characterized by distal sensory impairment that appears during the second or third decade of life, resulting in painless ulceration of the feet with poor healing, which can progress to osteomyelitis, bone destruction, and amputation that has material basis in heterozygous mutation in the ATL3 gene on chromosome 11q13.
Identifier: DOID:0070154
Synonyms: hereditary sensory neuropathy type IF; HSN 1F; HSN1F; HSN IF
Parent terms: is a hereditary sensory and autonomic neuropathy type 1
